AP-5 adaptor complex (GO:0044599)
Homo sapiens, miEAA, GO Annotations indirect mature

microRNAs (96):
- hsa-let-7c-3p
- hsa-miR-10a-5p
- hsa-miR-1225-3p
- hsa-miR-1233-3p
- hsa-miR-128-1-5p
- hsa-miR-128-2-5p
- hsa-miR-134-5p
- hsa-miR-137-3p
- hsa-miR-140-3p
- hsa-miR-148a-3p
- hsa-miR-148b-3p
- hsa-miR-152-3p
- hsa-miR-15a-5p
- hsa-miR-15b-5p
- hsa-miR-16-5p
- hsa-miR-181a-5p
- hsa-miR-181b-5p
- hsa-miR-181c-5p
- hsa-miR-181d-5p
- hsa-miR-1908-5p
- hsa-miR-193b-3p
- hsa-miR-195-5p
- hsa-miR-204-5p
- hsa-miR-211-5p
- hsa-miR-24-3p
- hsa-miR-25-3p
- hsa-miR-3118
- hsa-miR-3136-5p
- hsa-miR-32-5p
- hsa-miR-345-5p
- hsa-miR-3612
- hsa-miR-3613-3p
- hsa-miR-363-3p
- hsa-miR-367-3p
- hsa-miR-3689d
- hsa-miR-424-5p
- hsa-miR-4262
- hsa-miR-4264
- hsa-miR-4287
- hsa-miR-4292
- hsa-miR-4437
- hsa-miR-4439
- hsa-miR-449b-3p
- hsa-miR-4513
- hsa-miR-451b
- hsa-miR-4530
- hsa-miR-4668-5p
- hsa-miR-4685-3p
- hsa-miR-4691-3p
- hsa-miR-4697-3p
- hsa-miR-4698
- hsa-miR-4704-3p
- hsa-miR-4743-5p
- hsa-miR-4768-5p
- hsa-miR-4769-3p
- hsa-miR-4789-3p
- hsa-miR-4795-3p
- hsa-miR-497-5p
- hsa-miR-518a-5p
- hsa-miR-5196-3p
- hsa-miR-527
- hsa-miR-548aw
- hsa-miR-551a
- hsa-miR-551b-3p
- hsa-miR-5571-5p
- hsa-miR-570-3p
- hsa-miR-6089
- hsa-miR-6134
- hsa-miR-650
- hsa-miR-663a
- hsa-miR-6749-3p
- hsa-miR-6779-3p
- hsa-miR-6787-5p
- hsa-miR-6791-5p
- hsa-miR-6799-5p
- hsa-miR-6807-5p
- hsa-miR-6817-3p
- hsa-miR-6825-5p
- hsa-miR-6832-3p
- hsa-miR-6833-3p
- hsa-miR-6838-5p
- hsa-miR-6851-5p
- hsa-miR-6855-3p
- hsa-miR-6857-3p
- hsa-miR-6873-3p
- hsa-miR-6877-5p
- hsa-miR-6882-5p
- hsa-miR-7110-3p
- hsa-miR-7154-5p
- hsa-miR-744-5p
- hsa-miR-8060
- hsa-miR-8063
- hsa-miR-8064
- hsa-miR-8485
- hsa-miR-92a-3p
- hsa-miR-92b-3p
